Acidiphilium cryptum JF-5: curated Gene Ontology annotations
Source: UniProt-GOA
Evidence codes: ISS sequence or structural similarity

glycerol metabolic process (biological process, GO:0006071)
- glpK (Glycerol kinase): involved in, ISS

glycerol kinase activity (molecular function, GO:0004370)
- glpK: enables, ISS
